Organism: Drosophila melanogaster
Source: FlyEnrichr library GO Biological Process 2018
Set type: genes annotated to a Gene Ontology biological process

Genes (19):
- CG14478 (uncharacterized protein)
- Dyro (Dpt-YFP repressor by overexpression)
- Tk (Tachykinin)
- ppk29 (pickpocket 29)
- Rdl (Resistant to dieldrin)
- Ktl (Kctd12-like)
- TkR86C (Tachykinin-like receptor at 86C)
- Nlg2 (Neuroligin 2)
- 5-HT1A (5-hydroxytryptamine (serotonin) receptor 1A)
- CG32572 (uncharacterized protein)
- CG43759 (uncharacterized protein)
- TfAP-2 (Transcription factor AP-2)
- ND-20L (NADH dehydrogenase (ubiquinone) 20 kDa subunit-like)
- Gug (Grunge)
- Paip1 (Poly(A) binding protein interacting protein 1)
- CG13377 (uncharacterized protein)
- tll (tailless)
- Tbh (Tyramine beta hydroxylase)
- twz (tiwaz)

Gene set: inter-male aggressive behavior (GO:0002121)
